# PMC7418153 F1

Organism: Homo sapiens
Source: Enrichr library PFOCR Pathways 2023
Set type: genes read from a pathway figure of a published paper
Resource: https://pfocr.wikipathways.org/

Genes (9):
GSK3B, ZNRF3, APC, ASPM, LRP5, LRP6, RNF43, LGR5, KLHL12

Study: PMC7418153
